spermidine transmembrane transporter activity
Macaca mulatta, Gene Ontology annotations

Enables the transfer of spermidine, N-(3-aminopropyl)-1,4-diaminobutane, from one side of a membrane to the other.

Identifier: GO:0015606
Parent terms: is a polyamine transmembrane transporter activity
Aspect: molecular function
Evidence codes: IEA electronic annotation

Genes annotated directly (3):
- POU2F2 (POU class 2 homeobox 2): enables, IEA
- SLC22A1 (solute carrier family 22 member 1): enables, IEA
- SLC22A16 (solute carrier family 22 member 16): enables, IEA
